Cell type: Goblet cell, Stomach, Gastric Cancer
Species: Homo sapiens
Database: CellMarker 2.0
Cell Ontology: CL:0000160
Papers: Dissecting the Single-Cell Transcriptome Network Underlying Gastric Premalignant Lesions and Early Gastric Cancer. Cell reports 2019 (PMID 31067475) | Mapping the genomic diaspora of gastric cancer. Nature reviews. Cancer 2021 (PMID 34702982) | Single-cell analysis of gastric pre-cancerous and cancer lesions reveals cell lineage diversity and intratumoral heterogeneity. NPJ precision oncology 2022 (PMID 35087207)
Tissue: Stomach
Condition: Gastric Cancer

Marker genes (5):
- HES6 (hes family bHLH transcription factor 6): experiment (PMID 35087207)
- ITLN1 (intelectin 1): experiment (PMID 35087207); review (PMID 34702982)
- MUC2 (mucin 2, oligomeric mucus/gel-forming): experiment (PMID 31067475, 35087207); review (PMID 34702982)
- SPINK4 (serine peptidase inhibitor Kazal type 4): experiment (PMID 31067475)
- TFF3 (trefoil factor 3): experiment (PMID 31067475)
